Gene list: Protein S
Species: Homo sapiens
Database: Enrichr library PhenGenI Association 2021
Set type: genes mapped to variants associated with a trait
Resource: https://www.ncbi.nlm.nih.gov/gap/phegeni

Genes (13):
- DNAJC6 (DnaJ heat shock protein family (Hsp40) member C6)
- EPHB1 (EPH receptor B1)
- HMG20A (high mobility group 20A)
- LHPP (phospholysine phosphohistidine inorganic pyrophosphate phosphatase)
- LINGO1 (leucine rich repeat and Ig domain containing 1)
- LOC644919
- NKX1-2 (NK1 homeobox 2)
- PCGF3 (polycomb group ring finger 3)
- PGBD3P4 (piggyBac transposable element derived 3 pseudogene 4)
- PPP2R3A (protein phosphatase 2 regulatory subunit B''alpha)
- RPL17P37 (ribosomal protein L17 pseudogene 37)
- RPS2P21 (ribosomal protein S2 pseudogene 21)
- SUDS3 (SIN3A corepressor complex component SDS3)
